UBASH3A (Homo sapiens): relations recorded in curated interaction databases

UBASH3A interacts with ABCE1 (BioGRID) [PMID 18006034]; ACTB (BioGRID) [PMID 31659016]; AIFM1 (BioGRID) [PMID 17709377]; ALK (IntAct/BioGRID) [PMID 14968112]; ARRDC1 (IntAct/BioGRID) [PMID 32296183]; ARRDC3 (IntAct/BioGRID) [PMID 32296183]; ATF6 (IntAct) [PMID 35914814]; BCAR3 (IntAct/BioGRID) [PMID 32296183]; CBL (BioGRID) [PMID 15107835, 15159412, 16429130, 17709377, 31659016]; CBLB (IntAct/BioGRID) [PMID 31659016, 32296183]; CBS (IntAct/BioGRID) [PMID 25416956, 31515488]; CCDC33 (BioGRID) [PMID 32296183]; CD247 (BioGRID) [PMID 31659016]; CD3E (BioGRID) [PMID 31659016]; COPS9 (IntAct/BioGRID) [PMID 32296183]; CRK (IntAct/BioGRID) [PMID 19380743]; CSK (BioGRID) [PMID 36736316]; CUEDC1 (IntAct) [PMID 35914814]; CXXC5 (IntAct) [PMID 35914814]; DAZAP2 (IntAct/BioGRID) [PMID 21516116, 25416956, 32296183]; DCTN1 (IntAct) [PMID 32814053]; DDIT4L (IntAct/BioGRID) [PMID 32296183]; DISC1 (IntAct/BioGRID) [PMID 32296183]; DLG1 (IntAct) [PMID 35914814]; DLGAP4 (IntAct/BioGRID) [PMID 32296183].
UBASH3A interacts with DNM1 (IntAct/BioGRID) [PMID 17382318, 31659016]; DNM2 (IntAct/BioGRID) [PMID 32296183]; DTX3 (IntAct/BioGRID) [PMID 32296183]; EGFR (BioGRID) [PMID 15107835, 15159412]; EHMT2 (IntAct) [PMID 35914814]; FADS6 (IntAct/BioGRID) [PMID 32296183]; FAM83A (IntAct/BioGRID) [PMID 32296183]; FGFR1OP2 (IntAct/BioGRID) [PMID 32296183, 35914814]; GFAP (IntAct/BioGRID) [PMID 32296183, 35914814]; GOLGA6L9 (IntAct/BioGRID) [PMID 32296183]; HIP1 (BioGRID) [PMID 31659016]; HSP90AA1 (BioGRID) [PMID 31659016]; HSP90B1 (BioGRID) [PMID 31659016]; HSPA1A (BioGRID) [PMID 31659016]; HSPA1B (BioGRID) [PMID 31659016]; HSPA4 (BioGRID) [PMID 31659016]; HSPA6 (BioGRID) [PMID 31659016]; HSPA7 (BioGRID) [PMID 31659016]; HSPD1 (BioGRID) [PMID 31659016]; IKBKG (BioGRID) [PMID 28607106]; ISY1 (IntAct/BioGRID) [PMID 32296183]; KCNE1 (IntAct/BioGRID) [PMID 25416956]; KCTD1 (IntAct/BioGRID) [PMID 32296183]; KIAA0408 (IntAct/BioGRID) [PMID 32296183]; KPRP (IntAct/BioGRID) [PMID 32296183].
UBASH3A interacts with KRT14 (IntAct/BioGRID) [PMID 32296183]; KRT31 (IntAct/BioGRID) [PMID 32296183]; KRT32 (IntAct/BioGRID) [PMID 32296183]; KRT35 (IntAct/BioGRID) [PMID 32296183]; KRT39 (IntAct/BioGRID) [PMID 32296183]; KRT40 (IntAct/BioGRID) [PMID 25416956]; LCN2 (IntAct/BioGRID) [PMID 32296183]; LNX1 (IntAct/BioGRID) [PMID 32296183]; LZTS1 (IntAct/BioGRID) [PMID 32296183]; LZTS2 (IntAct/BioGRID) [PMID 32296183]; MAP3K7 (BioGRID) [PMID 28607106]; MKRN1 (IntAct/BioGRID) [PMID 32296183]; MTIF2 (IntAct) [PMID 35914814]; N4BP3 (IntAct/BioGRID) [PMID 32296183]; NEUROD2 (IntAct) [PMID 35914814]; NPM1 (IntAct) [PMID 14968112]; NSMF (IntAct/BioGRID) [PMID 32296183]; PDE7A (IntAct) [PMID 35914814]; PFDN2 (IntAct) [PMID 35914814]; PLEKHB2 (IntAct/BioGRID) [PMID 32296183]; PMEPA1 (IntAct/BioGRID) [PMID 32296183]; PNMA5 (IntAct/BioGRID) [PMID 32296183]; PRDM6 (IntAct/BioGRID) [PMID 32296183]; PRKN (IntAct/BioGRID) [PMID 17599067, 32814053, 35256949]; PSMC1 (BioGRID) [PMID 31659016].
UBASH3A interacts with PSMC4 (BioGRID) [PMID 31659016]; REL (IntAct/BioGRID) [PMID 25416956]; RNF11 (IntAct) [PMID 32814053]; RNF216 (IntAct/BioGRID) [PMID 32296183]; RNF41 (BioGRID) [PMID 26390156]; RPS27A (HPRD) [PMID 16429130]; SF3B4 (IntAct/BioGRID) [PMID 25416956]; SH3RF1 (BioGRID) [PMID 32296183]; SHISA6 (IntAct/BioGRID) [PMID 32296183]; SLA2 (IntAct/BioGRID) [PMID 32296183]; SLC4A3 (IntAct) [PMID 35914814]; SNRNP48 (IntAct/BioGRID) [PMID 32296183]; SOS1 (IntAct/BioGRID) [PMID 32296183]; SOS2 (IntAct) [PMID 35914814]; SPMIP6 (IntAct/BioGRID) [PMID 32296183]; SPRY1 (IntAct/BioGRID) [PMID 32296183]; SPRY2 (IntAct/BioGRID) [PMID 21516116, 25416956, 32296183]; SPRYD7 (IntAct) [PMID 35914814]; STX11 (IntAct/BioGRID) [PMID 32296183]; TAOK1 (IntAct) [PMID 35914814]; TAX1BP1 (IntAct/BioGRID) [PMID 32296183]; TEKT1 (IntAct/BioGRID) [PMID 32296183]; TEKT4 (IntAct/BioGRID) [PMID 32296183]; TIMM44 (IntAct/BioGRID) [PMID 32296183]; TMCO2 (IntAct/BioGRID) [PMID 32296183].
UBASH3A interacts with TMEM239 (IntAct/BioGRID) [PMID 32296183]; TP53BP2 (IntAct/BioGRID) [PMID 25416956, 32296183]; TP63 (IntAct/BioGRID) [PMID 32296183]; TRIM27 (IntAct/BioGRID) [PMID 32296183]; TRIM37 (IntAct/BioGRID) [PMID 25416956]; TRIM5 (IntAct/BioGRID) [PMID 32296183]; TRIM50 (IntAct/BioGRID) [PMID 32296183]; TRIM8 (IntAct/BioGRID) [PMID 32296183]; TUBB8 (BioGRID) [PMID 31659016]; UBA52 (HPRD) [PMID 16429130]; UBASH3B (BioGRID) [PMID 19380743]; UBB (HPRD) [PMID 16429130]; UBC (IntAct/BioGRID/HPRD) [PMID 15159412, 16429130, 17599067, 28607106]; UBE2L3 (BioGRID) [PMID 17588522]; UBLCP1 (BioGRID) [PMID 31659016]; VCP (BioGRID) [PMID 31659016]; VPS37B (IntAct/BioGRID) [PMID 32296183]; VPS72 (IntAct) [PMID 35914814]; WAS (IntAct/BioGRID) [PMID 32296183]; WASL (IntAct/BioGRID) [PMID 32296183]; WBP11 (IntAct/BioGRID) [PMID 32296183]; YPEL3 (IntAct) [PMID 35914814]; ZAP70 (BioGRID) [PMID 31659016]; ZBTB42 (IntAct/BioGRID) [PMID 32296183]; ZC2HC1C (IntAct/BioGRID) [PMID 32296183].
UBASH3A interacts with ZIC3 (IntAct) [PMID 35914814]; ZNF219 (IntAct/BioGRID) [PMID 32296183]; ZNF474 (IntAct/BioGRID) [PMID 32296183]; ZRANB1 (IntAct/BioGRID) [PMID 32296183].